# resistance to chemicals: decreased (5,5,5-trifluoroleucine)

Organism: Saccharomyces cerevisiae S288C
Source: Saccharomyces Genome Database phenotype annotations

Genes whose perturbation gives this phenotype (1):
- LEU4 (2-isopropylmalate synthase LEU4): null, classical genetics PMID:10790691

Parent terms: is a resistance to chemicals: decreased
